Kinase: ULK1 (unc-51 like autophagy activating kinase 1)
Organism: Homo sapiens
Source: KEA3, mentha library
Content: binding partners from mentha

Interacting proteins (60):
AMBRA1, ATG101, ATG13, ATG16L1, ATG4B, ATG5, BECN1, BIRC2, CBLB, CDC37, DAPK3, EXOC2, EXOC8, FEZ1, FLCN, G3BP1, GABARAP, GABARAPL1, GABARAPL2, HTT, IRF3, IRGM, MAP1LC3A, MAP1LC3B, MAP1LC3C,
MBP, MEFV, MLST8, MTOR, MUL1, NEDD4L, NIPSNAP2, NLRP3, NRBF2, OCLN, PCM1, PDPK1, PPP1CA, PRKAA1, PRKAA2, PRKAB1, PRKAB2, PRKAG1, RAB1A, RALB, RB1CC1, RPTOR, SDCBP, SESN2, SQSTM1,
SYNGAP1, TBC1D5, TRAF6, TRIM16, TRIM21, UBC, ULK1, USP10, WASHC3, ZFYVE1
